interphase mitotic telomere clustering
Nakaseomyces glabratus CBS 138, Gene Ontology annotations

The process whereby the mitotic telomeres are gathered together during, or prior to, attachment to the nuclear envelope.

Identifier: GO:0120110
Synonyms: mitotic telomere clustering during interphase
Parent terms: is a telomere localization; part of mitotic telomere clustering and tethering at nuclear periphery
Aspect: biological process
Evidence codes: IEA electronic annotation

Genes annotated directly (1):
- CAGL0E05720g: acts upstream of or within, IEA
